Term: CL-48 cell
Species: Sus scrofa
Database: TISSUES (Jensen lab), knowledge channel; confidence from 1 to 5
Description: Normal human fetal liver cell line.
Identifier: BTO:0005288
Aspect: BrendaTissueOBO

Genes annotated directly (1):
- ETFDH (electron transfer flavoprotein dehydrogenase): confidence 4, UniProtKB-RC
